PMC7396503-Data Sheet 1.xlsx-Supplementary Table 2-Up-regulated In REM-134 RR
Homo sapiens, Enrichr library Rummagene signatures

Study: PMC7396503
Set type: gene sets mined from supplementary tables of open-access papers
Resource: https://rummagene.com/

Labelled up (776):
ARHGAP4, TSPAN9, CYP2S1, STXBP6, BRSK1, STK33, LY96, VEGFB, SEMA7A, SPRYD3, HCCS, AMDHD1, RHOU, MARK1, PTPRU, PLEKHO1, FAM78A, PARP12, ARHGAP21, CLMN, TMEM260, HOXA3, DUSP3, CCN5, CLYBL,
SNTA1, TMTC2, ANKRD50, FBLIM1, NAP1L5, B2M, PBX1, ARHGEF26, MOB3B, SP100, RTKN, NPW, GALNT12, C1RL, MPP7, AP1AR, TROAP, ABAT, FDFT1, DCAF11, PHKA2, LTO1, CSAD, PSTPIP2, ENOX2,
FMNL2, PTHLH, DIXDC1, ZEB1, LNX1, ANKRD6, GSTM4, FYN, SMTN, LAYN, ABLIM1, PLPP4, EML1, SULT1C3, MAP3K21, OSR2, IFTAP, ARID2, SSC4D, TEF, PHLDB3, SPATS2L, CRYAB, S100A16, TICRR,
CNGA1, TEAD2, BIRC3, OXCT1, RANBP9, KAT2B, CAV2, ANGPT1, HMGCS1, SACK1A, GCNT2, STRADB, GPNMB, ANTXR2, NEIL3, MAGED2, EFEMP1, OGFRL1, WHAMM, MEX3B, GRB14, LMCD1, PNN, ADGRL2, PLEKHA6,
ENO2, SNAP47, CISH, ZNF385B, IFT140, SLC14A1, BARX2, SERPINB9, LIMCH1, SNX17, LRP1, IGSF3, PRR5L, DSE, SEMA3F, ST3GAL1, OPHN1, CYP26B1, EGLN3, PDGFRA, KIAA1217, LIN54, ADAMTS1, FNBP1, TST,
TMEM229A, DDIAS, DCLK1, BMP5, CYREN, DUSP6, GXYLT2, PLAGL1, RGS17, PARP11, IQGAP2, FRMD4A, RXYLT1, TNFSF9, ADCY9, MDK, EFHD1, JCAD, WDR59, KHDRBS3, PIMREG, CREBRF, INSIG1, MXD1, SERPINB5,
STC1, MANBA, APBB2, CPT1C, WHRN, CHRNA5, AIMP2, CFAP69, STC2, MAGI1, PNP, TNFSF10, SLC39A4, TTI2, SLC44A2, PLPP5, HBP1, SACK1B, MIMS2, PER2, PCGF1, SLC4A8, NEDD9, ARGLU1, DPP4,
NFIB, MBP, NR2C2AP, ANXA6, NTN4, KCNQ5, ENTPD6, NCALD, FOXRED2, GAP43, DTL, FRK, MARCHF3, THEMIS2, HAS2, COLEC12, COMMD10, CYB5R5, PTPN13, CHRNB1, CHL1, NAALADL2, SNTB2, DNM3, SNCG,
ACER3, FAXC, LYSMD2, WDR5B, MAPK8IP2, PDGFA, ACSL5, CCDC136, SGCA, SLC36A4, ZNF503, PLXNA2, PARD3, PXDC1, IL1RN, PHC3, NPNT, PLEKHA2, H2AC8, YIPF2, FAM13C, FBLN1, CTSH, LDB1, GPR87,
BNC1, ROR1, PCDH9, WLS, FARP1, BASP1, TRAK2, ASIC1, RNF208, TSPAN15, GSTO1, EPS8L1, RHOV, RAB11FIP5, POMGNT1, SNURF, FYB1, SCRN1, CCT8, BRD1, SLC25A21, KRT14, PIDD1, GM2A, DEPTOR,
SYNC, FGF1, GATA2, SLC12A7, RAP2B, CD274, MAP1B, TSPAN7, MAP3K7CL, PCNX3, ASB9, PRRX2, PLEK2, GPD2, TCOF1, CCN2, GASK1B, ADAMTSL3, HSPA2, CD81, MPP3, TOR1A, SLC52A3, FA2H, SCAMP5,
SLC19A1, ADAM8, ANTXR1, TNFRSF19, EVI2B, PCDHB2, COL6A3, GSTCD, WNT5A, GRAP2, CEBPG, SORD, ROR2, POLI, PARD3B, TFF1, VDR, LPCAT1, ZNF408, PTGES, VEPH1, FZD4, FGFR1OP2, DBP, CNN2,
IFI44L, ADGRG2, PCDH17, DGAT2, EBF1, RIMS2, CDC14A, GARRE1, PTGS2, TMEM130, LIPG, PDE4B, PRRG4, CRACR2B, FBXO15, ALPK2, ELAC1, ADD2, HOXA1, PAK5, ADCY3, OAS1, B3GNT3, ENPP1, TDRP,
PLCL2, ELOVL4, STRA6, HSD11B2, XTBD1, KIFC3, SH3GL3, LPAR1, PGF, ZNF618, SYTL5, FAM171A1, ROBO1, CAPN5, ZNF771, MID1, RAB12, TMCC2, FOXF2, TMEM139, SMG5, ISG15, BMP4, MSX1, HSPB1,
ACVR2B, TM7SF2, RIN2, CHCHD10, PYGL, KANK1, TMEM145, CHST10, NEBL, TFAP2B, SNX25, MYO1B, PRDM1, HAPLN3, MB21D2, ASH2L, EDN1, SASH1, COL3A1, USP18, KRT7, RASA2, FREM2, PARP9, TMEM79,
METTL27, FOSL2, PPFIA4, AKAP5, DTNA, ENO3, IRAK1BP1, FOXP2, OTX1, EPB41L2, TPGS1, L1CAM, TBPL1, GABARAPL1, NBR1, TFPI2, RGS2, GNG2, MOSPD2, BMPER, SCN1A, CYP27B1, DPYSL3, LYPD3, NID2,
SLC6A8, BTK, SPP1, FMN1, OSCP1, IFI44, RBBP7, SFMBT2, GNAS, CLDN1, NMNAT2, KANSL1L, CYSTM1, SLC45A3, TMEM59L, RASSF4, AIG1, PHLDB1, IL6R, SERPINE2, SLC4A3, RCOR2, USP45, SLC9B1, EXPH5,
PEAR1, FSCN1, KRT81, CENPE, RGS4, COL8A1, ARMH4, BMP2, CECR2, PSMD5, OSBPL6, GAREM2, LURAP1L, NUAK2, CADM1, DLK2, ARPC1B, POLR3C, YARS2, ZNF775, RUNX3, GHR, TTC22, ITPK1, CCNL1,
SOSTDC1, COL17A1, TMEM132A, TNIK, GPR39, CHRAC1, PHKA1, CADM4, EHF, OVOL2, ZNF598, TAX1BP3, CRYBG1, TXLNG, TBC1D5, NLRC5, TMEFF2, SYNE2, CYB5D2, PGR, DLX3, RORA, CDR2L, EOMES, PLD1,
CDC42EP5, ARHGEF28, NME7, KMT2D, TRIP6, PADI1, ATP5F1D, PLXNC1, ABCA1, MGLL, ZDHHC1, STAT5A, TGFBR3, SYNM, CSRP1, CREG1, FRY, FHIP1A, SNAI1, CYP2R1, GABARAPL3, PPP1R36, FAM229B, PIK3R1, TRERF1,
RIMBP2, GABBR2, MMP14, MZT2A, AFAP1L2, DGCR2, BLZF1, FAR2, POFUT3, GALNT6, MXD4, TSPAN8, EML2, FABP3, KLF7, RNF125, CGNL1, MYH10, STEEP1, INSYN1, SDSL, PTPRK, TMEM86A, BMAL2, SIPA1L2,
FLRT3, CAMTA1, HACD1, CD276, PRRC2C, PPP1R3C, PDZRN4, TPPP, HECW2, SHOX2, RAD51B, INTS3, RO60, ONECUT1, QPCT, FBXL16, CGREF1, LAMTOR5, ADRB2, ADCK5, SLC1A1, SERPINB2, SNAI2, SAMD9L, SLC2A10,
SULT1C4, PODXL, GALNT5, ADD3, NDNF, TIGD2, LNPEP, NEK10, ADAMTSL1, DTX3L, CRYBG2, CNNM2, CDH13, IL7R, NR2F6, RMI2, RRAD, PROM2, LGALSL, GRK5, PADI2, MOSMO, GOLM1, LMO1, LRIG3,
ADAMTS5, PDLIM1, ZNF740, USP41P, TPMT, HNF4G, PTPN4, SERTAD4, FADS1, SNRPN, SPINK5, ICAM4, TMEM184A, HMG20A, ISG20, LPIN1, CD70, KIAA0753, MSL3, PLS3, DPY19L4, PTER, SCN9A, KLHDC9, COL1A1,
PELI1, DAPK1, PRIMPOL, MAP1A, PTPRM, TDRD3, SLC35A5, GNAZ, FOS, STRIP2, MOSPD1, CRYBG3, KAZALD1, NSDHL, MFSD1, PTPRR, ZC3HAV1, IGFBP7, RGS7, CA9, TMEM205, ITGA5, CDKN3, CSK, TMEM63C,
MEIG1, SLC39A10, SEMA6D, CARD11, DLGAP5, POLR3E, H2AC4, SPEF2, BFSP1, FGL2, HSPB2, TSTD1, ADGRG6, PSMB9, PAK1, RRAS, UST, RIBC1, SEMA6C, SEMA3D, S100A4, CST6, CTPS2, FN1, HTRA3,
MKI67, SLC12A8, ITGAE, RIPPLY3, RAB3C, PDE6G, AKAP12, PGPEP1L, WNT6, SLC35A2, MOCOS, MAP10, OVOL1, DKK3, SDK1, FOXP4, ASIC3, PRAG1, STK17B, CELSR2, PLBD1, ACKR3, SCN1B, NUDT6, MAMLD1,
STK38, TRPS1, RPS6KA5, TIPE1, SEMA3A, DGKG, CEPT1, FST, FHOD3, LAMA4, IFT122, HIVEP1, NRG1, SDR42E1, GPAM, VCPKMT, HCK, CNN3, TFAP2C, KRT80, SHH, RGS12, TRAK1, ADGRG1, SERPINB10,
S100PBP, SSH2, CLEC11A, NEIL2, ARHGAP31, NHS, SERPINI1, CA2, SLPI, KRT18, EPOR, GPR108, CHN1, ELOVL6, CAMK1, SLC37A2, PALM3, EMP3, CRABP2, C1S, GINS1, HECTD2, NFATC1, TSPAN1, SLC15A4,
PSMA1, PRPH, NUP54, MICU3, OSR1, FBN1, CTDNEP1, SIK2, DHCR7, OAS2, QSOX1, CLSTN1, NUCKS1, ANKRD44, RCAN1, DDX60, BAG4, CALHM6, LOX, CNOT6L, NKD2, ABCA12, PLA2G7, SQOR, SLC7A11,
KCNB1, PNRC2, EVA1A, GJB2, TCF4, PLIN3, ARHGEF37, DNAH5, MMAB, MZT2B, TFCP2L1, DDR2, AQP5, STAP2, SERAC1, CLCN4, IRF7, VCAN, RABGAP1L, QRICH1, STON2, THSD1, SLC5A11, CDK14, WFDC2,
GUCY1B1
